Rheumatic Fever
Homo sapiens, Harmonizome dataset DisGeNET Gene-Disease Associations

Link: https://www.disgenet.org/browser/0/1/0/C0035436
Set type: disease
Association: gene-disease associations curated from genetic association studies
Measurement: genetic association by data aggregation from genome-wide association and other genetic association studies

Genes (90):
- ABL1 (ABL proto-oncogene 1, non-receptor tyrosine kinase)
- ABO (ABO, alpha 1-3-N-acetylgalactosaminyltransferase and alpha 1-3-galactosyltransferase)
- ACTB (actin beta)
- AGFG1 (ArfGAP with FG repeats 1)
- ATM (ATM serine/threonine kinase)
- BCR (BCR activator of RhoGEF and GTPase)
- BMI1 (BMI1 proto-oncogene, polycomb ring finger)
- CBX7 (chromobox 7)
- CCDC6 (coiled-coil domain containing 6)
- CDK4 (cyclin dependent kinase 4)
- CDK5RAP3 (CDK5 regulatory subunit associated protein 3)
- CDKN2A (cyclin dependent kinase inhibitor 2A)
- CDKN2B (cyclin dependent kinase inhibitor 2B)
- CLU (clusterin)
- COMMD3-BMI1 (COMMD3-BMI1 readthrough)
- CRH (corticotropin releasing hormone)
- CTLA4 (cytotoxic T-lymphocyte associated protein 4)
- CXCL10 (C-X-C motif chemokine ligand 10)
- DMP1 (dentin matrix acidic phosphoprotein 1)
- DMTF1 (cyclin D binding myb like transcription factor 1)
- E2F1 (E2F transcription factor 1)
- EGFR (epidermal growth factor receptor)
- FCGR2A (Fc gamma receptor IIa)
- FCGR3B (Fc gamma receptor IIIb)
- FCN1 (ficolin 1)
- FCN2 (ficolin 2)
- FGF1 (fibroblast growth factor 1)
- FOXM1 (forkhead box M1)
- GALNS (galactosamine (N-acetyl)-6-sulfatase)
- GAST (gastrin)
- GC (GC vitamin D binding protein)
- HARS1 (histidyl-tRNA synthetase 1)
- HARS2 (histidyl-tRNA synthetase 2, mitochondrial)
- HAVCR2 (hepatitis A virus cellular receptor 2)
- HLA-A (major histocompatibility complex, class I, A)
- HLA-DQA1 (major histocompatibility complex, class II, DQ alpha 1)
- HLA-DQA2 (major histocompatibility complex, class II, DQ alpha 2)
- HLA-DQB1 (major histocompatibility complex, class II, DQ beta 1)
- HLA-DRB1 (major histocompatibility complex, class II, DR beta 1)
- HNF1A (HNF1 homeobox A)
- HUWE1 (HECT, UBA and WWE domain containing E3 ubiquitin protein ligase 1)
- ICAM1 (intercellular adhesion molecule 1)
- IDH1 (isocitrate dehydrogenase (NADP(+)) 1)
- IFNG (interferon gamma)
- IGFBP2 (insulin like growth factor binding protein 2)
- IL10 (interleukin 10)
- IL17A (interleukin 17A)
- IL1B (interleukin 1 beta)
- IL1RN (interleukin 1 receptor antagonist)
- IL2RG (interleukin 2 receptor subunit gamma)
- IL6 (interleukin 6)
- MASP2 (MBL associated serine protease 2)
- MBD2 (methyl-CpG binding domain protein 2)
- MBL2 (mannose binding lectin 2)
- MDM2 (MDM2 proto-oncogene)
- MEFV (MEFV innate immunity regulator, pyrin)
- MNT (MAX network transcriptional repressor)
- MTTP (microsomal triglyceride transfer protein)
- MUC1 (mucin 1, cell surface associated)
- MYC (MYC proto-oncogene, bHLH transcription factor)
- MYOM2 (myomesin 2)
- NOTCH1 (notch receptor 1)
- NPM1 (nucleophosmin 1)
- PAGR1 (PAXIP1 associated glutamate rich protein 1)
- PARP1 (poly(ADP-ribose) polymerase 1)
- PIK3C3 (phosphatidylinositol 3-kinase catalytic subunit type 3)
- POSTN (periostin)
- POTEF (POTE ankyrin domain family member F)
- PRC1 (protein regulator of cytokinesis 1)
- PTEN (phosphatase and tensin homolog)
- PTH (parathyroid hormone)
- RAB11A (RAB11A, member RAS oncogene family)
- RARB (retinoic acid receptor beta)
- RASSF1 (Ras association domain family member 1)
- RBM45 (RNA binding motif protein 45)
- RHD (Rh blood group D antigen)
- RUNX1 (RUNX family transcription factor 1)
- RUNX1T1 (RUNX1 partner transcriptional co-repressor 1)
- SLC25A19 (solute carrier family 25 member 19)
- TBX2 (T-box transcription factor 2)
- TBX3 (T-box transcription factor 3)
- TCF7 (transcription factor 7)
- TGFB1 (transforming growth factor beta 1)
- TLR2 (toll like receptor 2)
- TNF (tumor necrosis factor)
- TP53 (tumor protein p53)
- TRIM21 (tripartite motif containing 21)
- TWIST1 (twist family bHLH transcription factor 1)
- VEGFA (vascular endothelial growth factor A)
- VIM (vimentin)
